Category: Transmembrane protein: seven transmembrane receptor: srm
Species: Caenorhabditis elegans
Database: WormCat

Genes (6):
- srm-1 (Serpentine Receptor, class M)
- srm-3 (Serpentine Receptor, class M)
- srm-4 (Serpentine Receptor, class M)
- srm-2 (Serpentine Receptor, class T)
- srm-6 (G_PROTEIN_RECEP_F1_2 domain-containing protein;Serpentine Receptor, class M)
- srm-5 (Serpentine Receptor, class M)
